NFYA (part 2 of 3)
Homo sapiens, Harmonizome dataset ENCODE Transcription Factor Targets

nuclear transcription factor Y, alpha. The protein encoded by this gene is one subunit of a trimeric complex, forming a highly conserved transcription factor that binds to CCAAT motifs in the promoter regions in a variety of genes. Subunit A associates with a tight dimer composed of the B and C subunits, resulting in a trimer that binds to DNA with high specificity and affinity. The sequence specific interactions of the complex are made by the A subunit, suggesting a role as the regulatory subunit. In addition, there is evidence of post-transcriptional regulation in this gene product, either by protein degradation or control of translation. Further regulation is represented by alternative splicing in the glutamine-rich activation domain, with clear tissue-specific preferences for the two isoforms. [provided by RefSeq, Jul 2008] (NCBI Entrez Gene Database, 4800)

Link: http://www.ncbi.nlm.nih.gov/gene/4800
Set type: transcription factor
Association: target gene-transcription factor associations by binding of transcription factor near transcription start site of gene
Measurement: transcription factor DNA-binding by ChIP-seq

Genes, continued:
H2BC21, H2BC26, H2BC3, H2BC4, H2BC5, H2BC6, H2BC7, H2BC8, H2BC9, H3-3A, H3-3B, H3C1, H3C10, H3C11, H3C12, H3C2, H3C3, H3C4, H3C6, H3C7, H3C8, H3P6, H4C1, H4C13, H4C16,
H4C3, H4C5, HABP4, HACD1, HACL1, HACL2, HADH, HADHA, HADHB, HAGH, HAPSTR1, HARBI1, HAT1, HAUS2, HAUS3, HAUS5, HAUS7, HAUS8, HBP1, HCCS, HCFC1, HCFC1R1, HCFC2, HCG18, HCG25,
HCN2, HCN3, HDAC1, HDAC11, HDAC2, HDAC3, HDAC4, HDAC6, HDAC7, HDGF, HDGFL2, HDGFL3, HDHD5-AS1, HDIP1, HDLBP, HEATR5A, HEBP1, HECA, HECTD1, HECTD2, HELB, HELQ, HELZ, HEMK1, HEMK2,
HEPH, HERC3, HERPUD1, HERPUD2, HES1, HES4, HES6, HEXA, HEXA-AS1, HEXD, HEXIM1, HEXIM2, HEY1, HEY2, HGS, HGSNAT, HHEX, HIBADH, HIBCH, HIF1A, HIGD1A, HIGD2A, HIKESHI, HINFP, HINT2,
HIP1, HIPK3, HIRA, HIRIP3, HIVEP3, HJURP, HJV, HK2, HLA-DPB2, HLA-DQA1, HLA-E, HLA-L, HLCS, HLF, HLTF, HLX, HM13, HMBOX1, HMBS, HMCES, HMCN1, HMG20A, HMG20B, HMGB1, HMGB2,
HMGB3, HMGCR, HMGCS1, HMGN1, HMGN2, HMGN3, HMGXB4, HMMR, HMOX2, HNRNPA0, HNRNPA1, HNRNPA1P10, HNRNPA2B1, HNRNPA3, HNRNPAB, HNRNPC, HNRNPDL, HNRNPF, HNRNPH1, HNRNPH2, HNRNPK, HNRNPL, HNRNPLL, HNRNPM, HNRNPR,
HNRNPU, HNRNPUL1, HNRNPUL2, HNRNPUL2-BSCL2, HOGA1, HOMER1, HOMEZ, HOOK1, HOTAIRM1, HOTTIP, HOXA1, HOXA13, HOXA4, HOXA5, HOXA7, HOXB13, HOXB2, HOXB6, HOXB7, HOXB8, HOXB9, HOXC10, HOXC12, HOXC13, HOXC9,
HP1BP3, HPCAL1, HPCAL4, HPS3, HPS5, HR, HRAS, HRH1, HRK, HROB, HS1BP3, HS2ST1, HS3ST1, HS3ST3B1, HSCB, HSD11B2, HSD17B10, HSD17B11, HSD17B12, HSD17B14, HSD3B7, HSDL1, HSDL2, HSF1, HSF2,
HSF2BP, HSF4, HSP90B1, HSPA13, HSPA14, HSPA1L, HSPA2, HSPA5, HSPA8, HSPA9, HSPB6, HSPBAP1, HSPBP1, HSPD1, HSPE1, HSPE1-MOB4, HSPH1, HTATIP2, HTR7P1, HTT, HTT-AS, HYAL2, HYAL3, HYCC1, HYCC2,
HYDIN, HYI, HYKK, HYOU1, IARS1, IARS2, IBA57, IBTK, ICAM4, ICAM5, ICE1, ICE2, ID1, ID2, IDH2, IDH3A, IDH3G, IDI1, IER3, IER5, IER5L, IFFO1, IFI16, IFI27L1, IFI30,
IFI6, IFIT1, IFITM1, IFNAR1, IFRD2, IFT122, IFT140, IFT172, IFT20, IFT27, IFT38, IFT74, IGBP1, IGFLR1, IGLON5, IGSF8, IGSF9B, IK, IKBIP, IKBKB, IKBKG, IKZF5, IL10RA, IL11, IL11RA,
IL17D, IL1RAP, IL6R, IL6ST, ILF2, ILF3, ILKAP, ILRUN, IMMP1L, IMMT, IMP3, IMP4, IMPA2, INAFM1, INCA1, INCENP, INF2, ING1, ING2, ING3, ING5, INHBE, INIP, INKA1, INKA2,
INO80B, INO80B-WBP1, INO80E, INPP5A, INPP5B, INPP5F, INPP5K, INSIG1, INSIG2, INSM2, INSYN2B, INTS1, INTS11, INTS13, INTS14, INTS15, INTS2, INTS3, INTS4, INTS5, INTS6, INTS7, INTS8, INTS9, INTU,
INVS, IP6K1, IP6K2, IPMK, IPO11, IPO13, IPO8, IPO9, IQCB1, IQCH, IQCK, IQGAP1, IQGAP3, IRAG1-AS1, IRAK4, IREB2, IRF1, IRF2, IRF2BP1, IRF2BPL, IRF3, IRF8, IRF9, IRS2, IRX3,
IRX5, ISCA1, ISCA2, ISCU, ISG20, ISG20L2, ISL2, ISLR2, ISOC1, ISOC2, IST1, ISX, ISY1, ISY1-RAB43, ITCH, ITFG1, ITFG2, ITGA1, ITGA3, ITGB1, ITGB8, ITPK1, ITPKC, ITPR2, ITPRID1,
ITSN1, IVD, IVNS1ABP, IWS1, IZUMO1, IZUMO4, JADE3, JAG2, JAK2, JAKMIP1, JARID2, JCHAIN, JMJD4, JMJD6, JMJD8, JMY, JOSD1, JOSD2, JPH1, JPH2, JPT1, JPT2, JRK, JRKL, JTB,
JUN, JUNB, JUND, JUP, KAAG1, KANK3, KANSL1L, KANSL2, KAT5, KAT6B, KAT7, KAT8, KATNAL2, KATNB1, KATNBL1, KATNIP, KBTBD13, KBTBD2, KBTBD3, KBTBD4, KBTBD8, KCNAB2, KCNC3, KCNJ2, KCNK1,
KCNQ1OT1, KCTD11, KCTD15, KCTD18, KCTD2, KCTD20, KCTD21, KCTD5, KCTD7, KCTD9, KDELR2, KDM1B, KDM3A, KDM3B, KDM4A, KDM4B, KDM4C, KDM4D, KDM5C, KDM6A, KGD4, KHDC4, KHDRBS1, KHDRBS2, KHK,
KHSRP, KIAA0232, KIAA0319L, KIAA0513, KIAA0586, KIAA0753, KIAA0825, KIAA1143, KIAA1328, KIAA1586, KICS2, KIF11, KIF14, KIF15, KIF18A, KIF18B, KIF1B, KIF1C, KIF20A, KIF20B, KIF21A, KIF21B, KIF22, KIF23, KIF24,
KIF2A, KIF2C, KIF4A, KIF5B, KIFAP3, KIFBP, KIFC3, KIZ, KL, KLC4, KLF10, KLF11, KLF13, KLF15, KLF16, KLF5, KLF6, KLF7, KLF9, KLHDC10, KLHDC2, KLHDC3, KLHDC9, KLHL12, KLHL15,
KLHL22, KLHL24, KLHL25, KLHL27, KLHL28, KLHL29, KLHL35, KLHL7, KLK11, KLK12, KMT2D, KMT2E, KMT5A, KMT5B, KMT5C, KNL1, KNOP1, KNTC1, KPNA1, KPNA2, KPNA3, KPNA4, KPNA6, KPNB1, KPTN,
KRABD5, KRI1, KRIT1, KRR1, KRT17, KRT18, KRT222, KRT7, KRT8, KRT80, KXD1, KYAT1, KYAT3, L2HGDH, L3MBTL2, LACTB2, LAGE3, LAMA5, LAMB1, LAMB2, LAMP1, LAMP2, LAMTOR1, LAMTOR4, LAMTOR5,
LANCL1, LANCL2, LAP3, LAPTM4A, LAPTM5, LARP1B, LARP7, LARS1, LAS1L, LBR, LCA5, LCLAT1, LCMT1, LCMT2, LCNL1, LDAH, LDB1, LDHA, LDHB, LDHD, LDLR, LEKR1, LEMD3, LENG1, LENG8,
LENG9, LEPR, LEPROT, LETM1, LETM2, LETMD1, LGALS1, LGALS3BP, LGMN, LGR4, LGSN, LHX2, LIAS, LIG3, LIMA1, LIMD1, LIMK1, LIN37, LIN52, LIN7B, LIN7C, LINC00111, LINC00235, LINC00240, LINC00265,
LINC00471, LINC00472, LINC01548, LINC01599, LINC01963, LINC02716, LINC02913, LINC03033, LINC03040, LINGO1, LINS1, LIPA, LIPG, LIPT1, LIPT2, LIX1L, LLGL1, LLGL2, LMAN1, LMAN2, LMAN2L, LMBR1, LMBR1L, LMBRD2, LMCD1,
LMF2, LMLN, LMNA, LMNB1, LMNTD2, LMO4, LMOD1, LMTK2, LMTK3, LNP1, LNPK, LNX2, LOC100126784, LOC100128993, LOC100129518, LOC100129917, LOC100130238, LOC100130691, LOC100130950, LOC100130987, LOC100131289, LOC100131564, LOC100133315, LOC100272217, LOC100287042,
LOC100287944, LOC100288069, LOC100288181, LOC100288911, LOC100289230, LOC100289361, LOC100289511, LOC100499484, LOC100505478, LOC100505658, LOC100505666, LOC100506023, LOC100506083, LOC100506368, LOC100506422, LOC100506746, LOC100506804, LOC100507217, LOC100507373, LOC100507462, LOC100507501, LOC100507557, LOC100630918, LOC113230, LOC143666,
LOC145783, LOC148413, LOC148709, LOC155060, LOC256880, LOC283194, LOC283335, LOC283731, LOC284023, LOC284080, LOC285484, LOC286059, LOC286190, LOC286367, LOC339807, LOC339874, LOC344967, LOC388553, LOC389247, LOC391322, LOC399815, LOC400548, LOC440600, LOC441601, LOC441666,
LOC554206, LOC642852, LOC644656, LOC644961, LOC645513, LOC646214, LOC646626, LOC647323, LOC648691, LOC648987, LOC652276, LOC728024, LOC729506, LOC730101, LOC730668, LOC81691, LOC90246, LOC93622, LONRF1, LONRF3, LOX, LPCAT1, LPCAT3, LPCAT4, LPIN2,
LPL, LPXN, LRATD1, LRATD2, LRBA, LRCH4, LRFN4, LRIF1, LRIG1, LRIG2, LRIG3, LRP12, LRP6, LRP8, LRPPRC, LRR1, LRRC14, LRRC20, LRRC23, LRRC26, LRRC27, LRRC28, LRRC31, LRRC45, LRRC49,
LRRC4C, LRRC56, LRRC57, LRRC59, LRRC8A, LRRC8B, LRRC8D, LRRIQ1, LRRIQ3, LRTOMT, LRWD1, LSM1, LSM10, LSM11, LSM14A, LSM14B, LSM3, LSM4, LSM5, LSM6, LSS, LTAP1, LTBP2, LTBP4, LTN1,
LTO1, LTV1, LUC7L2, LUC7L3, LUZP6, LXN, LY6K, LYPD3, LYPD4, LYPD6, LYPLA1, LYRM2, LYRM7, LYSMD1, LYSMD3, LYSMD4, LYST, LZIC, LZTFL1, LZTR1, LZTS2, M6PR, MACIR, MACO1, MACROD1,
MACROD2, MAD2L1BP, MAEA, MAF1, MAFA, MAFB, MAFF, MAFG, MAFG-AS1, MAGI1, MAGI3, MAGOHB, MAGT1, MAIP1, MAK16, MALSU1, MAML1, MAML2, MAMSTR, MAN1A1, MAN1A2, MAN1B1, MAN1C1, MAN2A1, MAN2B1,
MAN2B2, MAN2C1, MANEA, MANF, MAP1LC3B, MAP2, MAP2K1, MAP2K3, MAP2K7, MAP3K10, MAP3K11, MAP3K12, MAP3K13, MAP3K14, MAP3K3, MAP3K5, MAP3K7, MAP3K9, MAP4, MAP4K5, MAP7, MAP9, MAPDA, MAPK1, MAPK14,
MAPK6, MAPK7, MAPK8IP3, MAPK9, MAPKAP1, MAPKAPK2, MAPKAPK3, MAPKBP1, MAPRE1, MAPT, MARCHF2, MARCHF3, MARCHF5, MARCHF6, MARCHF7, MARCKS, MARCKSL1, MARF1, MARK2, MARK3, MARS2, MARVELD2, MAST3, MAST4, MASTL,
MAT2A, MAT2B, MATCAP1, MATCAP2, MAU2, MAVS, MAX, MAZ, MBD1, MBD2, MBD3, MBD4, MBIP, MBNL2, MBOAT1, MBOAT2, MBOAT7, MBTD1, MBTPS1, MC1R, MCAM, MCCC1, MCCC2, MCEE, MCFD2,
MCL1, MCM10, MCM2, MCM3, MCM3AP-AS1, MCM4, MCM5, MCM6, MCM7, MCM8, MCMBP, MCRIP2, MCTS2, MCU, MCUB, MDC1, MDH1, MDM2, ME2, MEA1, MEAF6, MEAK7, MECOM, MECP2, MECR,
MED11, MED13, MED13L, MED15, MED17, MED19, MED21, MED23, MED24, MED25, MED26, MED29, MED30, MED31, MED4, MED7, MED8, MEF2A, MEF2D, MEGF9, MEIG1, MEIS1, MEIS2, MEN1, MEPCE,
MESD, MESP1, MESP2, MET, METRN, METTL1, METTL13, METTL14, METTL15, METTL16, METTL17, METTL21A, METTL23, METTL25, METTL25B, METTL27, METTL4, METTL5, METTL8, METTL9, MEX3B, MEX3C, MFAP1, MFAP3, MFN1,
MFN2, MFSD1, MFSD11, MFSD12, MFSD2A, MFSD6, MGA, MGAT2, MGC27382, MGC72080, MGME1, MGST3, MIA3, MIB1, MIB2, MICAL2, MICALL2, MICU2, MID1IP1, MID2, MIDN, MIEF1, MIEF2, MIEN1, MIER1,
MIER3, MIF, MIF4GD, MIGA2, MIIP, MIMS1, MIMS2, MINDY1, MINDY2, MIPOL1, MIR103A2, MIR103B2, MIR1181, MIR1204, MIR1205, MIR1238, MIR1243, MIR1260B, MIR1281, MIR1282, MIR1292, MIR1307, MIR130B, MIR142, MIR144,
MIR148A, MIR148B, MIR153-1, MIR1539, MIR17HG, MIR181A2HG, MIR1908, MIR191, MIR1915HG, MIR193A, MIR21, MIR210, MIR210HG, MIR2110, MIR22, MIR22HG, MIR2392, MIR2861, MIR301B, MIR302A, MIR302B, MIR302C, MIR302D, MIR302F, MIR3143,
MIR3145, MIR3153, MIR3175, MIR3178, MIR3188, MIR3193, MIR3199-1, MIR3199-2, MIR31HG, MIR320A, MIR345, MIR3610, MIR3615, MIR3621, MIR3646, MIR3648-1, MIR3651, MIR3652, MIR3655, MIR3661, MIR3662, MIR367, MIR3687-1, MIR378D2, MIR3917,
MIR3921, MIR3939, MIR3960, MIR425, MIR4258, MIR4273, MIR4289, MIR4314, MIR4434, MIR4442, MIR4449, MIR4453, MIR4453HG, MIR4457, MIR4466, MIR4470, MIR4471, MIR4479, MIR4482, MIR4490, MIR449C, MIR450A1, MIR450A2, MIR450B, MIR4513,
MIR4514, MIR451A, MIR451B, MIR4522, MIR4524A, MIR4651, MIR4664, MIR4665, MIR4672, MIR4683, MIR4687, MIR4690, MIR4699, MIR4716, MIR4726, MIR4732, MIR4733, MIR4754, MIR4767, MIR4779, MIR4781, MIR4796, MIR484, MIR542, MIR549A,
MIR564, MIR611, MIR612, MIR615, MIR632, MIR636, MIR638, MIR639, MIR658, MIR663A, MIR663B, MIR760, MIR770, MIR876, MIR9-1, MIR9-3, MIR933, MIR935, MIR942, MIRLET7C, MIS12, MIS18A, MIS18BP1, MISP, MITD1,
MIX23, MKI67, MKKS, MKNK2, MKRN1, MKRN2, MLEC, MLF1, MLF2, MLH1, MLKL, MLLT1, MLLT10P1, MLLT11, MLLT3, MLST8, MLX, MLXIP, MLYCD, MMAB, MMACHC, MMD, MMS19, MMUT, MNMIP1,
MNS1, MNT, MNX1, MOB1A, MOB3A, MOCS1, MON1B, MON2, MORC2, MORF4L1, MORF4L2, MORN1, MORN2, MORN4, MORN5, MOSPD2, MOSPD3, MPC1, MPC2, MPHOSPH10, MPHOSPH8, MPI, MPND, MPP1, MPRIP,
MPV17, MPV17L2, MPZL1, MR1, MRE11, MREG, MRGBP, MRGPRG, MRGPRG-AS1, MRM1, MRM3, MROH6, MROH8, MRPL11, MRPL13, MRPL17, MRPL18, MRPL2, MRPL24, MRPL28, MRPL30, MRPL32, MRPL34, MRPL37, MRPL4,
MRPL40, MRPL41, MRPL42, MRPL47, MRPL49, MRPL50, MRPL51, MRPL55, MRPL57, MRPL58, MRPS12, MRPS14, MRPS17, MRPS18A, MRPS18C, MRPS2, MRPS26, MRPS27, MRPS28, MRPS30, MRPS31, MRPS9, MRRF, MRS2, MRTFA,
MSANTD4, MSH2, MSH6, MSL2, MSL3, MSLN, MSMO1, MSN, MSRA, MSRB1, MST1R, MSTO1, MSTO2P, MSX1, MSX2, MT2A, MTA2, MTAP, MTARC1, MTARC2, MTBP, MTCH2, MTCP1, MTDH, MTERF2,
MTF1, MTF2, MTFP1, MTFR1, MTFR2, MTHFD1, MTHFD2, MTHFR, MTHFSD, MTIF2, MTM1, MTMR10, MTMR11, MTMR12, MTMR14, MTMR4, MTO1, MTOR, MTPN, MTR, MTRES1, MTREX, MTRFR, MTRR, MTTP,
MTURN, MTX1, MUCL3, MUM1, MUS81, MUTYH, MVB12A, MVD, MVK, MXD1, MXD3, MXD4, MYADM, MYBL1, MYBPC2, MYC, MYCBP, MYCL, MYD88, MYDGF, MYH10, MYH14, MYH9, MYL6, MYLIP,
MYO18A, MYO19, MYO1D, MYO1E, MYO1H, MYO5C, MYO6, MYO9A, MYO9B, MYORG, MZB1, MZT1, MZT2B, N4BP2, NAA10, NAA11, NAA25, NAA35, NAA38, NAA40, NAA60, NAA80, NAB2, NABP1, NABP2,
NACA2, NACC1, NACC2, NADK2, NADSYN1, NAF1, NAGA, NAGK, NAGLU, NAIF1, NAMPT, NANOS1, NANS, NAP1L1, NAP1L2, NAP1L4, NAPA, NAPRT, NARF, NARS1, NASP, NAT10, NAT9, NATD1, NAXD,
NBEAL1, NBEAL2, NBPF1, NBR1, NBR2, NCAPD2, NCAPD3, NCAPG, NCAPG2, NCAPH, NCAPH2, NCBP1, NCBP2, NCBP3, NCDN, NCEH1, NCK1, NCKAP1L, NCKAP5L, NCOA2, NCOA3, NCSTN, NDC80, NDE1, NDEL1,
NDRG1, NDST2, NDST4, NDUFA1, NDUFA11, NDUFA2, NDUFA6, NDUFA7, NDUFA8, NDUFAB1, NDUFAF2, NDUFAF3, NDUFAF6, NDUFAF8, NDUFB1, NDUFB11, NDUFB2, NDUFB3, NDUFB5, NDUFB8, NDUFS3, NDUFS8, NDUFV1, NDUFV3, NEAT1,
NECAP1, NECTIN2, NEDD1, NEDD4L, NEK10, NEK2, NEK7, NEK8, NELFA, NELFB, NELFCD, NEMP1, NENF, NES, NET1, NETO2, NEU1, NEU3, NEURL2, NEURL4, NEUROG2, NF1, NF2, NFATC2IP, NFATC3,
NFATC4, NFE2, NFE2L1, NFIA, NFIL3, NFKB2, NFKBIB, NFKBIL1, NFS1, NFX1, NFYA, NFYB, NFYC, NGDN, NGLY1, NGRN, NHERF1, NHLH1, NHLRC3, NHP2, NIBAN2, NICN1, NID2, NIFK, NIP7,
NIPAL1, NIPAL3, NIT2, NKTR, NKX3-1, NLK, NLRP11, NLRP12, NLRP4, NMD3, NME2, NME7, NMNAT1, NMRAL1, NMRK1, NMT1, NNT, NOC3L, NOC4L, NOL12, NOL6, NOL8, NOLC1, NOM1, NONO,
NOP16, NOP2, NOP53, NOP56, NOP9, NOPCHAP1, NOTUM, NOX5, NOXA1, NPAS2, NPAS4, NPAT, NPC2, NPDC1, NPHP4, NPLOC4, NPR1, NPTN, NPTX1, NQO1, NR1D1, NR1D2, NR1H3, NR2C2, NR2F1,
NR2F2, NR3C2, NR4A1, NR4A2, NR4A3, NR6A1, NRARP, NRBF2, NRBP1, NRBP2, NRDC, NRGN, NRN1L, NRXN2, NSD1, NSD2, NSD3, NSDHL, NSFL1C, NSMCE1, NSMCE4A, NSMF, NT5DC1, NT5DC2, NT5DC3,
NTAN1, NTAQ1, NTHL1, NTMT1, NTRK1, NUAK2, NUBP1, NUBP2, NUCB1, NUCB2, NUCKS1, NUCLEOLIN, NUDC, NUDCD1, NUDCD2, NUDT13, NUDT15, NUDT16, NUDT16L1, NUDT16L2P, NUDT18, NUDT19, NUDT2, NUDT21, NUDT22,
NUDT3, NUDT8, NUF2, NUFIP1, NUFIP2, NUMA1, NUMB, NUMBL, NUP133, NUP153, NUP155, NUP160, NUP188, NUP210, NUP214, NUP37, NUP42, NUP43, NUP62CL, NUP88, NUP93, NUP98, NUS1, NUSAP1, NUTF2,
NXF1, NXN, NXPE3, NXPE4, NXPH4, NXT1, NXT2, NYAP1, OARD1, OAT, OAZ1, OCEL1, OCIAD1, ODAD3, ODC1, ODF2, ODF2L, ODR4, OGA, OGDH, OGFOD1, OGFOD2, OGFOD3, OGG1, OGT,
OIP5, OIP5-AS1, OLA1, OLMALINC, OMA1, ONECUT2, OPA1, OPA3, OPHN1, OPN3, OPRPN, OR2B11, OR4C15, OR4C3, OR52A1, OR52E6, OR5M8, OR6C74, OR8D1, OR8G2P, OR8S1, ORAI1, ORAI3, ORC2, ORC3,
ORC6, ORMDL1, ORMDL2, ORMDL3, OS9, OSBP, OSBPL10, OSBPL11, OSBPL1A, OSBPL2, OSBPL3, OSBPL9, OSCP1, OSER1, OSGEP, OSGIN2, OSMR, OSR2, OSTC, OSTF1, OSTM1, OTOR, OTUB2, OTUD1, OTUD4,
OTUD5, OTUD6B, OTUD7B, OTULIN, OTULINL, OTX1, OVCA2, OXCT1, OXLD1, OXNAD1, OXR1, OXSM, OXSR1, P2RX6, P2RX6P, P2RY2, P3H1, P4HA1, P4HB, PA2G4, PA2G4P4, PAAF1, PABIR2, PABIR3, PABPC1,
PABPC4, PABPN1, PACC1, PACRGL, PACS2, PACSIN2, PACSIN3, PADI2, PADI3, PAF1, PAFAH2, PAGE4, PAGR1, PAICS, PAIP1, PAIP2B, PAK4, PALB2, PALS1, PAM16, PAN2, PANK1, PANK2, PANK3, PANX1,
PAPOLA, PAPSS1, PAQR3, PAQR4, PARD6A, PARD6B, PARK7, PARL, PARN, PARP1, PARP16, PARP2, PARP3, PARP6, PARPBP, PARS2, PARVA, PASD1, PASK, PATL1, PAXBP1, PAXBP1-AS1, PAXX, PBRM1, PBX1,
PBX3, PBX4, PBXIP1, PC, PCBD2, PCBP1, PCBP1-AS1, PCBP2, PCCA, PCCB, PCDH10, PCDH7, PCDH9, PCDHB3, PCF11, PCGF1, PCGF2, PCID2, PCIF1, PCK2, PCLAF, PCM1, PCNA, PCNA-AS1, PCNP,
PCNT, PCNX3, PCNX4, PCOLCE2, PCP4L1, PCSK4, PCSK7, PCTP, PCYOX1L, PCYT1A, PCYT2, PDCD10, PDCD11, PDCD2, PDCD4, PDCD6, PDCD6IP, PDCL, PDCL3, PDE4A, PDE6D, PDE7A, PDE7B, PDF, PDHA1,
PDHB, PDIA3, PDIA3P1, PDIA4, PDIA5, PDIA6, PDIK1L, PDK2, PDK3, PDK4, PDLIM2, PDLIM5, PDLIM7, PDP1, PDP2, PDPK1, PDS5B, PDXP, PDZD11, PDZD7, PDZD8, PEAK1, PEBP1, PEDS1, PEDS1-UBE2V1,
PEF1, PEG3-AS1, PELI3, PELO, PEMT, PER1, PER2, PER3, PET100, PEX1, PEX10, PEX11G, PEX16, PEX19, PEX2, PEX3, PEX7, PFKFB2, PFKFB4, PFKM, PFN1, PFN4, PGAP1, PGAP2, PGAP3,
PGBD3, PGBD4, PGD, PGK1, PGK2, PGM2, PGM2L1, PGM3, PGP, PGRMC1, PGRMC2, PHB1, PHB2, PHC3, PHETA1, PHF1, PHF10, PHF12, PHF13, PHF14, PHF19, PHF20, PHF20L1, PHF2P1, PHF5A,
PHF6, PHF8, PHGDH, PHIP, PHKB, PHKG2, PHLDA1, PHLDA2, PHLPP1, PHOSPHO1, PHPT1, PHRF1, PHTF1, PHTF2, PHYH, PI4K2A, PI4K2B, PIAS3, PIAS4, PIBF1, PICALM, PICK1, PIERCE1, PIEZO2, PIF1,
PIGA, PIGB, PIGC, PIGF, PIGH, PIGM, PIGN, PIGO, PIGP, PIGS, PIGT, PIGW, PIGZ, PIH1D1, PIK3C3, PIK3CA, PIK3IP1, PIK3R1, PIK3R3, PILRB, PIM1, PIM2, PIM3, PIMREG, PIN1,
PIN4, PINX1, PIP4K2B, PIP4K2C, PIP4P1, PIP5K1A, PIP5K1C, PIP5KL1, PIR-FIGF, PISD, PITPNA, PITPNB, PITPNC1, PITPNM1, PITRM1, PITX3, PIWIL2, PJA2, PJVK, PKHD1L1, PKM, PKMYT1, PKN2, PKN3, PKNOX1,
PKP2, PKP4, PLA2G12A, PLA2G15, PLA2G3, PLA2G6, PLAA, PLAAT3, PLAG1, PLAGL2, PLBD2, PLCB3, PLCD3, PLCG1, PLCL1, PLCXD1, PLCXD2, PLD1, PLD3, PLD6, PLEK2, PLEKHA3, PLEKHA8, PLEKHF1, PLEKHF2,
PLEKHG2, PLEKHG4, PLEKHH2, PLEKHH3, PLEKHJ1, PLEKHO2, PLGRKT, PLIN3, PLIN5, PLK1, PLK2, PLK3, PLK4, PLOD2, PLOD3, PLP2, PLPBP, PLPP1, PLPP5, PLPP6, PLPP7, PLS3, PLSCR1, PLXNB2, PM20D1,
PMEL, PMEPA1, PMF1, PMF1-BGLAP, PML, PMM1, PMS1, PMS2, PMS2P1, PMS2P4, PMVK, PNKD, PNKP, PNN, PNO1, PNP, PNPLA1, PNPLA2, PNPLA4, PNPLA7, PNPLA8, PNPO, PNPT1, PNRC1, PNRC2,
POC1A, POC5, PODNL1, PODXL2, POFUT1, POFUT2, POFUT3, POFUT4, POGK, POGLUT2, POGZ, POLA1, POLA2, POLD2, POLD3, POLD4, POLDIP2, POLDIP3, POLE3, POLG, POLG2, POLI, POLK, POLL, POLM,
POLR1A, POLR1B, POLR1D, POLR1E, POLR1H, POLR2A, POLR2E, POLR2H, POLR2I, POLR2K, POLR2M, POLR3A, POLR3D, POLR3F, POLR3GL, POLR3H, POLR3K, POLRMT, POMT2, POP1, POP4, POP5, POP7, POR, PORCN,
POT1, POU2F1, POU3F1, POU3F2, POU6F1, PPA1, PPA2, PPARA, PPARD, PPAT, PPCDC, PPFIA1, PPFIA3, PPFIBP1, PPIA, PPIB, PPIF, PPIH, PPIL1, PPIL6, PPM1B, PPM1D, PPM1G, PPM1H, PPM1K,
PPM1L, PPME1, PPOX, PPP1CB, PPP1R12A, PPP1R12B, PPP1R13B, PPP1R14B, PPP1R15A, PPP1R15B, PPP1R3B, PPP1R3C, PPP1R3D, PPP1R3E, PPP1R3F, PPP1R7, PPP2CA, PPP2R1A, PPP2R1B, PPP2R3B, PPP2R3C, PPP2R5A, PPP2R5C, PPP2R5D, PPP2R5E,
PPP3CA, PPP3CA-DT, PPP3CB, PPP3R1, PPP4R3A, PPP4R3B, PPP5C, PPP6C, PPP6R3, PPRC1, PPTC7, PPWD1, PQBP1, PRADC1, PRAME, PRC1, PRCC, PRCP, PRDM1, PRDM10, PRDM10-DT, PRDX5, PRDX6, PRECSIT, PRELID2,
PRELID3B, PREP, PRICKLE3, PRICKLE4, PRIM1, PRKACA, PRKAG1, PRKAG2, PRKAR1A, PRKCD, PRKCSH, PRKCZ, PRKD2, PRKDC, PRKG2, PRKRA, PRMT1, PRMT3, PRMT5, PROCA1, PRORP, PROSER1, PROSER3, PRPF19, PRPF31,
PRPF38B, PRPF40A, PRPF40B, PRPF6, PRPF8, PRPS1, PRPS2, PRPSAP2, PRR11, PRR12, PRR13, PRR14, PRR15, PRRC1, PRRG1, PRRT2, PRSS50, PRUNE1, PRXL2A, PRXL2B, PRXL2C, PSAP, PSAT1, PSCA, PSD3,
PSENEN, PSIP1, PSKH1, PSMA2, PSMA3, PSMA3-AS1, PSMA4, PSMA5, PSMA6, PSMA7, PSMB1, PSMB10, PSMB3, PSMB8, PSMC3, PSMC3IP, PSMC4, PSMD10, PSMD11, PSMD14, PSMD2, PSMD3, PSMD4, PSMD5, PSMD6,
PSME2, PSME3, PSME3IP1, PSMG1, PSMG3, PSPH, PSRC1, PSTK, PTAFR, PTAR1, PTBP1, PTCD2, PTCD3, PTCH2, PTER, PTGER4, PTGES3, PTGR2, PTGS2, PTK2, PTK2B, PTK6, PTMA, PTMS, PTOV1,
PTP4A1, PTP4A2, PTPA, PTPDC1, PTPMT1, PTPN1, PTPN12, PTPN13, PTPN14, PTPN18, PTPN23, PTPN4, PTPN6, PTPRM, PTPRS, PTRH1, PTRH2, PTRHD1, PTS, PTTG1, PUDP, PUM3, PURB, PURG, PUS1
